GO term: HUSH2 complex
Species: Rattus norvegicus
Database: Gene Ontology annotations
Description: A protein complex that mediates transcriptional silencing of interferon-stimulated genes. In human, it is composed of TASOR2, PPHLN1 and MPHOSPH8.
Identifier: GO:0140286
Parent terms: is a chromatin silencing complex
Aspect: cellular component
Evidence codes: ISO sequence orthology; ISS sequence or structural similarity

Genes annotated directly (3):
- Pphln1 (periphilin 1): part of, ISO
- Mphosph8 (M-phase phosphoprotein 8): part of, ISS; ISO
- Tasor2 (transcription activation suppressor family member 2): part of, ISO
